Organism: Gallus gallus
Source: miEAA, miRBase Family precursor

microRNAs (1):
- gga-mir-92-1

microRNA set: mir-25
